Gene list: PMC4206873-srep06566-s4.xls-Sheet1-Integrative Investigation On Breast Cancer In ER PR And HER2-defined Subgroups Using mRNA And miRNA Expression Profiling Xiaofeng Dai Ana Chen Zhonghu Bai ERBB2
Species: Homo sapiens
Database: Enrichr library Rummagene kinases
Study: PMC4206873
Set type: gene sets mined from supplementary tables of open-access papers
Resource: https://rummagene.com/

Genes (927):
KCNMB1, BRINP3, FOXQ1, GGTLC1, ANKRD44, TSPYL5, ZNF394, ST6GALNAC1, PHLDA1, SLC5A6, CD38, GMDS, ASNS, GRB7, ZNF557, SYNM, FBXL20, CKMT1B, H2AJ, TRPV6, SLC2A10, RERG, GATA3, AGR3, NME5,
IDO1, RAPGEFL1, NUBPL, CMYA5, CATSPER2, MST1, REEP6, GGT1, TPSAB1, COMT, STARD3, IGFBP4, CCDC74A, PSG6, HSD17B7, SEMA3C, PLEKHH3, ST6GALNAC2, UCK2, S100G, MIEN1, CST7, EID2B, LGALS8, INPP5J,
KRT6B, ADH1A, FOLR1, CTPS1, PNMT, DDC, NAT2, NFIX, RGMA, SELL, SMPDL3B, DUSP19, CAPN13, MED30, RHOB, IDH2, PKP1, MBD4, THUMPD1, SLC40A1, BAIAP2L2, SHROOM1, FCN1, TMEM17, SYTL4,
BNIP3L, SPOPL, DNALI1, CEACAM6, EN1, TSPAN13, FAM241A, ATP13A5, KIFC1, RPS23, HACD4, QPRT, VCAN, ROPN1, EIF2AK4, CYBRD1, RAB31, CTSL, APLP2, HTATIP2, BLOC1S6, AFMID, TUBA3D, ASCL2, PROM1,
SLITRK6, TNFAIP1, KIF20A, MVD, EVL, ORMDL3, PRH1, NT5DC2, RPL7, SPOCK2, CRYAB, LEMD1, MAEL, LRIG1, FCN2, MX1, KDF1, CACNA1H, COL17A1, BIRC5, TUBB2B, SHISA2, ASIP, TMEM45B, SUSD3,
HLA-DOB, MPV17L, TBC1D32, MRAP2, GRAMD2A, QPCT, TNFAIP6, BBOX1, COL5A2, ECE2, PLPP6, WARS1, NRIP1, ENO1, REEP1, MAL2, RUNX3, S100A7P3, ESR1, EPHB1, ZNF518B, ZNF521, CCDC170, CCL8, KRT80,
PUF60, GABRP, CCNG2, CCBE1, PITHD1, KRT81, PSMB9, CENPA, CLK1, CHAD, PRB2, ARFGEF3, LAPTM4B, BTG3, CEBPB, PSG7, GGTLC3, HSD17B2, MMP15, CDC45, H1-0, HAPLN3, MT2A, INAVA, GOLM1,
FAM222A, NMB, ANO10, HYPK, ERP29, BHLHE40, ZNF281, MSLN, PPP3R1, CST6, CDH3, DCPS, P4HTM, USP49, PRRT3, PRSS23, KCNF1, KISS1R, FUT8, DDX51, TXNDC5, SULF2, LAMP3, SNTB1, STC1,
CDT1, GPT2, IL13RA1, PSG3, TUBB, TPRG1, NKX3-1, KLHDC9, EMILIN2, PCM1, CD320, KLK4, IVD, KCNN4, MCM5, NDRG1, CTSV, FSIP1, GPD1L, FAM110B, CSAD, OGN, SEL1L3, PCDHB2, PLEKHB1,
EDNRA, CDC20, TUBA3C, SERHL2, MT1X, AGTR1, RPL39L, LRRC17, CTNNBIP1, LEP, CALML3, FGA, MNAT1, FMOD, CEACAM7, CXXC5, PSG8, TTLL4, KTN1, KRT17, METTL21A, CMKLR2, RSPH1, MFSD2A, XRCC2,
RET, ZBTB16, COL1A2, ERBB3, SPON1, APOBEC3F, BUB1, SOSTDC1, REEP5, RMND1, AQP5, GGT2P, CRABP1, AACS, HSPB1, CYP21A1P, ALPG, ACAD8, MAL, CILP, SLC38A6, CD79B, VAV3, ZNF652, ENPP1,
CDCA7, SLC4A8, ADH1B, TMEM144, PGC, SLC2A6, CLDN8, CDH11, SAPCD2, ALCAM, BARX2, CNKSR3, FAM234B, TRIM2, CEP19, UGDH, CYP21A2, DNER, SMIM14, GAMT, LRRC56, SPINK8, PKIB, RAB26, CEACAM1,
GASK1B, DTWD2, S100A7A, RNASE3, TSPAN33, MIGA1, S100A8, ALPL, PRRT2, SMOX, UBE2C, KRT6A, PXMP4, DHCR7, COCH, SMOC2, ENPP5, GPX2, ALDH1A3, LCOR, ZNF689, PRB4, DLX5, S100A7, PTTG2,
FTCD, SPARC, STEAP2, PERP, MYO5C, MST1L, HMGCS2, MS4A2, ABCC5, ITPR1, SULT1C3, SMCO4, TMEM123, RTN4, GGT3P, PLA2G10, ITGB7, CA9, TMEM25, CLSTN2, GCHFR, FAM3D, ALPP, FGFBP1, RANGAP1,
TRAF3IP3, PCDHB5, PIGR, LMOD3, TTK, CPA4, ARMCX2, KYAT1, SHROOM4, TSPAN8, ANKRD1, ANXA8, CCNB2, KCND2, MIA, KIF13B, CEACAM5, CRIP1, MED24, IMPA2, VGLL1, FERMT1, PGR, PLSCR1, ABCC12,
FASN, LUC7L3, ANKRD35, SOX8, IRX5, KRT7, PHGDH, MLPH, RGS5, ESPN, SC5D, GSTO2, STIL, PLEKHA6, ATL2, OLFM4, DHRS2, ABCA12, CLCA2, ALDH4A1, ZNF558, FANCE, RIPK2, PTTG1, ARL9,
AKR7A3, ACBD7, TMC4, MYO3B, IGDCC3, CENPM, GGTLC2, PSG4, GLI3, CD82, LDAF1, MUC1, RETSAT, SOX11, TAGLN2, PPP1R3C, AKR1B10, GZMB, CUX2, CORO6, ELOVL5, NR4A2, LAMA5, CDCA5, NECTIN4,
FCRLA, KIF12, GLIPR1, SPATA18, TEAD2, ASF1B, ABLIM3, RTP4, TNFRSF21, WNK4, CHRD, BTBD16, CTSO, FGD3, TOGARAM1, ITM2C, KRT86, KCTD6, HPN, ZP2, STK39, LMO4, DYNLRB2, SLURP1, SIRPA,
REM1, IGFBP2, TOX2, ACSBG1, SERPINA5, FZD9, NCALD, AKR1B15, DEFB1, GJC2, CELSR2, SMYD1, COL3A1, CREB3L4, ASS1, FABP7, FBXO38, AKR7A2, ST14, AGR2, PIERCE1, SLC4A11, ACSM3, TMEM101, ZNF750,
RASAL1, CDCA3, SOD2, TBX10, RTN1, BCL2, CA4, ACTG2, PSAT1, KCNS1, RGS11, TMEM61, SSTR2, MVK, VPREB3, PDE8B, PI15, ASB13, CDK6, TPSB2, RDH10, MBTD1, SETBP1, SPDEF, MYOM2,
YBX1, PRC1, CDC25B, GNMT, HFE, TP53INP1, RHBDL2, CDCA8, AKR1A1, RABEP1, CRABP2, PSMB2, NOSTRIN, DNAJC12, MCM2, SNAPC1, AZIN1, SOWAHA, BMP7, CAPN9, APP, STRIP2, RBM47, CGN, DNAAF2,
MELK, SH3BGRL, EFHD1, CHRNA5, CLEC3A, BCL11A, TFF1, STAC2, SOX9, NES, RAB33B, AURKA, FAM171A1, PTTG3P, CD19, CAP2, LRBA, KLK7, OMD, LYPD6B, ECI2, COL8A1, ADM, PTN, MYL7,
APCDD1, KIF16B, PGBD5, GRP, PLCH1, GPR160, HSD17B4, SEC14L2, SEPTIN7, FST, ADH1C, KLHL13, PTDSS1, BBOF1, TMEM26, SLC15A1, IFNAR2, SERPINA11, GZMH, SLC5A1, ISG20, CFAP91, KRT5, KIF1A, ECRG4,
PLEKHF1, CD7, MYB, SLC22A5, DNAI7, APOBEC3H, LUM, HEBP1, ADM2, TTYH1, PSMD3, ATP7B, CDK12, CENPW, ABCC8, DSC2, SRSF11, SLC31A1, GDPD1, CBR3, CENPN, PIMREG, AFF3, TUBA1C, BCAR3,
IBTK, SREK1, LTB, CERS6, SMYD3, SCCPDH, GMPR, ATOSA, CACNG1, FAH, NMU, CAMK2N1, CLTC, GJA1, DMKN, GHR, PODN, ADA, TBC1D9, CCDC24, NAT1, FOXM1, FAP, NTN4, SLC2A1,
SEPTIN11, TCEAL1, NLK, SLC7A1, PAPSS2, MAP4K1, DCPH1, MUC5AC, E2F2, DEGS2, LBP, GSTM1, MCM10, ZNF462, PPP2CB, BBS4, ELP2, SFRP1, TFF3, FOXC1, TK1, S100A9, CMBL, SRARP, PPP1R18,
CFAP69, RNASE2, PGAP3, SLAMF6, ALPI, MARCO, SNORC, ART3, PHAX, GSTP1, KRT14, TMSB15A, CX3CL1, PDXK, MCM4, DCTN4, ROPN1B, TNFSF15, PLCG2, SYBU, GALNT6, EAF2, CD164, ALDH3B2, CAPN8,
CD6, CLIC6, NPM3, TCEAL5, CEL, SLC16A6, SERHL, BLZF1, SYNC, ARSG, CFAP47, ENPP3, STX19, PTGR2, CREB1, ITPR3, LMNB2, SACK1D, PLGRKT, B3GALT4, STARD10, SLC25A37, NQO1, KCTD3, STC2,
MN1, LPIN1, ANXA9, COL4A5, SLC44A4, PTH2R, CALML5, CPE, FOXRED2, ACE2, TSPAN1, SCUBE2, LYPD6, RASD2, RARRES1, POSTN, TPX2, ALKAL2, SOX10, GLIPR2, KRT6C, FAM174B, METRN, PVALB, ARHGAP32,
EXO5, SRD5A1, NOXA1, KIF2C, CLDN11, EPHB3, ITGB4, ACOT4, KLK5, TAP2, RCOR3, RETREG1, CCDC74B, MX2, MCMDC2, ESRRA, TRIP13, CSN3, NPNT, HYKK, KLK6, LY6D, GP2, TCEAL3, NUCB2,
RPRML, PSG9, CSTB, PLOD1, ETNK2, CDC42EP5, SPRR3, WFS1, GSTM5, PRB3, APOBEC3B, UGCG, NCCRP1, TRIM29, NCAM2, RASEF, HJURP, ELF5, YRDC, CDKN2A, FKBP3, PNMA3, GPI, SYT13, APOBEC3G,
NFIA, SSPN, RBIS, GFRA1, XBP1, AKR7L, SLC5A8, FGFR4, FKBP14, BLVRB, PRB1, CYBA, MMP7, STK32B, KIF5C, MINDY1, SLC7A5, ODC1, PLAAT1, IGF2BP3, SCNN1A, N4BP2, HDGFL3, GTSE1, MYO18A,
KCTD14, ECM2, AMER1, PODXL2, FGB, SLC35E1, LY6E, LRRFIP1, RRAGD, FGF4, PIM2, ANKRD33, SPARCL1, POU2AF1, IER3IP1, IQCK, KYNU, PLXNB3, SPR, PFKP, GAL, SBSN, ANXA8L1, GINS4, CPA3,
ACSM1, THBS4, EPHB6, MFGE8, ANO1, BCL11B, VSTM2L, CBS, CENPV, MYLK, RAB3IP, RDH11, PDLIM1, DMC1, HPD, TAP1, EEF1A2, FMO2, LOXL4, CASP6, SSC5D, ALOX15B, CCL2, CKMT1A, TGFA,
TSPO, APOBEC3D, MRTFB, CXCL17, DHRS13, PPP1R14C, MALL, TPSG1, INPP4B, RUNDC1, DYNLT3, MACIR, AIF1L, FBP1, LCN2, EVA1B, CROT, HERC6, PTP4A2, HNRNPU, SYT17, CLIC3, GLB1L2, SLPI, CCP110,
CCND3, KRT16, CTSD, PIM1, TDRD1, SFRP2, LDLRAP1, CKS1B, HPGD, GLCE, SULT1C4, WWP1, GPATCH2, IL17B, NME3, PSG1, CCNH, NOTCH1, GDF15, EDN1, CTSC, PRH2, SEMA3E, AURKB, AGO2,
TGFB3, CCDC9B, COL1A1, GSDMC, CD37, QDPR, PCLAF, HPX, SLC39A6, TOP2A, PLAAT3, TMEM145, COA8, EFHC1, CXADR, CA12, TMPRSS2, FOXA1, ADAMDEC1, FGG, TMEM86A, PDZK1IP1, SPIB, COL10A1, HTRA1,
NDRG2, TMEM71
